# gibberellin carboxyl-O-methyltransferase activity

Organism: Arabidopsis thaliana
Source: Gene Ontology annotations
Aspect: molecular function
Evidence codes: IDA direct assay

Catalysis of the reaction: S-adenosyl-L-methionine + a gibberellin = S-adenosyl-L-homocysteine + a gibberellin methyl ester.

Genes annotated directly (2):
- GAMT1 (S-adenosyl-L-methionine-dependent methyltransferases superfamily protein): enables, IDA PMID:17220201
- GAMT2 (gibberellic acid methyltransferase 2): enables, IDA PMID:17220201

Identifier: GO:0010341
Parent terms: is a carboxyl-O-methyltransferase activity
